PMC4691640-1319578.f1.docx-2-CD24 Up Group 7
Homo sapiens, Enrichr library Rummagene signatures

Study: PMC4691640
Set type: gene sets mined from supplementary tables of open-access papers
Resource: https://rummagene.com/

Labelled up (30):
HPR, IL12A, FOXQ1, MNDA, EMCN, HP, HSD17B6, PYHIN1, FOXS1, STEAP4, MMP12, S1PR1, ACTG2, COLEC12, ABCC9, RIMS3, ASPA, SRRM3, RASSF2, KIT, MMP3, VEGFD, ARHGAP6, APCS, RSPO2,
DCLK1, EGFL6, SHISAL2B, MCTP2, CHRDL2
